MAFK (MAF bZIP transcription factor K)
Homo sapiens, ChEA3 tissue library, fibroblast

Content: genes co-expressed with the factor in samples of this tissue

Co-expressed genes (300):
KIFC3 PPP1R12C CEP170B SYDE1 SLC16A3 CHPF2 DAPK3 NIBAN2 ANAPC2 BCL2L2 FURIN SLC39A7 SLC4A2 PIEZO1 SLC38A10 PPP6R1 RRBP1 ARFGAP1 SCYL1 MAPKAPK2 TMEM259 GNA11 FKBP10 RAI1 ZBTB7B
ADCY6 SDF4 YKT6 INPPL1 GNB2 MYO9B GIPC1 SBNO2 POFUT2 BCAR1 LEMD2 AP2A1 TAOK2 CENPB MAP7D1 FBRS SCARF2 PPP1R18 RAB5C CD151 SH3BP5L TSC22D4 TEKTIP1 RAB43 SLC12A4
HGS SCAF1 ATXN7L3 ACADVL DNAJB2 EHBP1L1 RASA3 ANKRD52 PKD1 ORMDL3 MGAT4B RUSC2 MOGS ARHGEF1 MINK1 LRP10 MMP14 RAB11FIP3 PLXNB2 UBXN6 SEC61A1 AKT1 TMEM184B MGAT1 ZNF865
ARHGDIA RPS6KA4 KIRREL1 MRC2 ZC3H7B RIC8A LMF2 CTIF PCNX3 SMURF1 ERF TFE3 PNPLA6 KLF16 RAB35 USP20 GRK2 GPR107 P4HB PVR CHPF HOMER3 MAN2B1 TMED9 CIC
INF2 EML3 GPC1 UPF1 PPP1R9B NPLOC4 MIB2 CAPN15 FLNA ARHGAP23 TNRC18 TBC1D9B CDC42BPB RAB11FIP5 KLC2 WDTC1 TLE5 REXO1 MAFG TOR4A GPSM1 MPRIP EMILIN1 MEF2D INTS1
DLG4 SEC16A CLPTM1 LAMB2 ABCA2 COL7A1 LZTS2 SUN2 ZNF598 ZBTB47 WIZ DMPK FAM219A EXOC7 RGP1 ULK1 PXDC1 GNAI2 DVL1 MLLT1 MYO1C EVI5L MGRN1 AGRN PTPA
LRCH4 ZNF512B SYVN1 GALNT2 TMEM250 PHRF1 TLN1 RP11-958N24.1 SRC ZDHHC8 ZSWIM8 IL4R GAK VASN NELFB LAMP1 ZNF653 ZFAND3 ANXA6 ECE1 NFE2L1 BCL9L C15orf62 FLNC NHERF2
UBE2Z ISY1-RAB43 PLEKHM2 USF2 MAP2K2 EHD1 PLXNA1 CNOT12 PLEC LOXL2 RP11-1212A22.1 LRFN4 FLII FXR2 NOMO2 RXRB KCTD11 ELK1 SUPT6H UBALD1 TSPAN4 CAVIN1 RPTOR NUCB1 GRINA
GDI1 TEAD3 ZNF316 GTPBP2 ACAP3 MYH9 GNA12 TYK2 LASP1 CDC42EP1 TSSK5P CLIP2 TESK1 STX5 ARHGEF2 CSNK1G2 CAMTA2 TGFB1 FZR1 TMEM240 CTSZ CICP14 NDST1 LIMK1 PFKL
LENG8 ABL1 HNRNPUL2-BSCL2 TBKBP1 PGAP6 CLCN7 KIFC2 RUSF1 DAB2IP SH3GLB2 ATOSB PHF1 MEGF8 SURF4 TTYH3 PIP5K1C CDC37 NEURL4 CUEDC1 ATRN TMEM129 ABCD1 KLHL17 RTEL1-TNFRSF6B PRKCSH
ERGIC1 ATAD3A COL4A2 PLOD1 CLSTN1 MEGF6 PLPPR2 IRAK1 SKI PLXND1 FBXW5 PHETA1 P3H3 KMT2B RING1 DNM2 USP35 DGKQ ATG2A NCOR2 PPP6R2 ARHGEF17 DGKZ HSPG2 SCRIB
FSCN1 AMPD2 SHC1 PRKACA SLC66A2 RNF224 OSBPL5 TNK2 ARL8A STIM1 KDM4B CTDSP1 GNB1 CLEC11A TMEM63B MAN1B1 SRPRA ZDHHC5 U2AF2 RANGAP1 ATN1 CD81 PACS1 TXNDC5 AKT1S1
